Organism: Mus musculus
Source: Alliance of Genome Resources disease annotations
Evidence codes: IEA electronic annotation; TAS traceable author statement

Associated genes (6):
- Ccl2 (C-C motif chemokine ligand 2): implicated, TAS (Ccl2<tm1Rol>) PMID:14566334
- Ccr2 (C-C motif chemokine receptor 2): implicated, TAS (Ccr2<tm1Mae>) PMID:14566334
- Cd46 (CD46 antigen, complement regulatory protein): implicated, TAS (Cd46<tm1Atk>) PMID:27295359
- Fbln5 (fibulin 5): implicated via orthology, IEA based on FBLN5 (Hsa)
- Htra1 (HtrA serine peptidase 1): implicated via orthology, IEA based on HTRA1 (Hsa)
- Ppargc1a (peroxisome proliferative activated receptor, gamma, coactivator 1 alpha): implicated, TAS (Ppargc1a<tm1Brsp>) PMID:29925537

Further genes annotated to more specific terms (21):
Vldlr, Hmcn1, Cfhr4, Prom1, C9, Cst3, Rdh8, Cfhr1, Ercc6, Cx3cr1, C2, C3, Apob, Abca4, Cfhr2, Cfi, Apoe, Elovl4, Cfh, Cryba1, Cfb

Disease: age related macular degeneration
A degeneration of macula and posterior pole that is characterized by a loss of vision in the center of the visual field (the macula) resulting from damage to the retina and resulting in blurring of the sharp central vision.
Identifier: DOID:10871
Synonyms: age related maculopathies; age related maculopathy; senile macular degeneration; senile macular retinal degeneration
Parent terms: is a autosomal dominant disease; is a degeneration of macula and posterior pole
Child terms with annotated genes: Stargardt disease (4); age related macular degeneration 1 (7); age related macular degeneration 2 (1); age related macular degeneration 4 (2); age related macular degeneration 7 (3); age related macular degeneration 9 (1); age related macular degeneration 11 (1); age related macular degeneration 12 (1); age related macular degeneration 13 (1); age related macular degeneration 14 (2); age related macular degeneration 15 (1); age related macular degeneration 5 (1)
